Organism: Homo sapiens
Source: Harmonizome dataset GeneRIF Biological Term Annotations
Set type: biological term
Association: gene-biological term associations from literature-supported statements describing functions of genes
Measurement: association by literature curation

Genes (12):
NEUROD1, PHOX2B, TAAR1, TAAR2, TAAR3P, TAAR4P, TAAR5, TAAR6, TAAR7P, TAAR8, TAAR9, TAS2R38

Set: chemosensory
